Gene list: PMC8113651 F1
Species: Homo sapiens
Database: Enrichr library PFOCR Pathways 2023
Study: PMC8113651
Set type: genes read from a pathway figure of a published paper
Resource: https://pfocr.wikipathways.org/

Genes (9):
ARF6, CAT, ATG5, PEX14, MTOR, BECN1, ATG7, BNIP3, CD4
